GO term: interleukin-2 binding
Species: Homo sapiens
Database: Gene Ontology annotations
Description: Binding to interleukin-2.
Identifier: GO:0019976
Synonyms: IL-2 binding
Parent terms: is a growth factor binding; is a cytokine binding
Aspect: molecular function
Evidence codes: IBA biological aspect of ancestor; IEA electronic annotation; IMP mutant phenotype; ISS sequence or structural similarity

Genes annotated directly (3):
- IL2RA (interleukin 2 receptor subunit alpha): enables, IEA
- IL2RG (interleukin 2 receptor subunit gamma): enables, ISS; IEA
- IL2RB (interleukin 2 receptor subunit beta): enables, IMP PMID:2467293; IMP PMID:31040184; IMP PMID:31040185; ISS; 2 more
